# positive regulation of telomeric loop disassembly

Organism: Rattus norvegicus
Source: Gene Ontology annotations
Aspect: biological process
Evidence codes: IEA electronic annotation; ISO sequence orthology

Any process that activates or increases the frequency, rate or extent of telomeric loop disassembly.

Genes annotated directly (1):
- Rtel1 (regulator of telomere elongation helicase 1): involved in, IEA; ISO

Further genes annotated to more specific terms (1):
- Pot1 (protection of telomeres 1)

Identifier: GO:1904535
Synonyms: positive regulation of T loop disassembly; up regulation of T loop disassembly; up regulation of telomeric loop disassembly; up-regulation of T loop disassembly; up-regulation of telomeric loop disassembly; upregulation of T loop disassembly
Parent terms: is a positive regulation of telomere maintenance; is a regulation of telomeric loop disassembly
Regulates: positively regulates telomeric loop disassembly
Child terms with annotated genes: positive regulation of telomeric D-loop disassembly (1)
